Organism: Gallus gallus
Source: Gene Ontology annotations
Aspect: biological process
Evidence codes: IBA biological aspect of ancestor; IEA electronic annotation; ISS sequence or structural similarity

Genes annotated directly (9):
- LEMD2 (LEM domain containing 2): involved in, IBA
- CHMP4B (charged multivesicular body protein 4B): involved in, ISS; IBA
- CHMP6 (charged multivesicular body protein 6): involved in, IBA
- SPAST (spastin): involved in, ISS; IEA
- CHMP7 (charged multivesicular body protein 7): involved in, IBA; IEA; ISS
- CHMP4C (charged multivesicular body protein 4C): involved in, IBA; IEA
- LEMD3 (LEM domain containing 3): involved in, IBA
- CHMP5 (charged multivesicular body protein 5): involved in, IBA; IEA
- CHMP2A (charged multivesicular body protein 2A): involved in, IEA; ISS

Genes annotated directly: involved in, IEA (4):
- ANKLE2 (ankyrin repeat and LEM domain containing 2)
- CHMP1B (charged multivesicular body protein 1B)
- CHMP2B (charged multivesicular body protein 2B)
- CHMP3 (charged multivesicular body protein 3)

Further genes annotated to more specific terms (1):
- BROX (BRO1 domain and CAAX motif containing)

GO term: nuclear membrane reassembly
The reformation of the nuclear membranes following their breakdown in the context of a normal process.
Identifier: GO:0031468
Parent terms: is a membrane assembly; is a nuclear membrane organization
Child terms with annotated genes: mitotic nuclear membrane reassembly (2)
